Fer/FER
Homo sapiens, PTMsigDB

Category: kinase substrate sites curated by PhosphoSitePlus

Substrates and sites (10):
- AR (androgen receptor): Y225
- DPYSL2 (dihydropyrimidinase like 2): Y499; Y479
- EZR (ezrin): Y478; Y354; Y146
- FER (FER tyrosine kinase): Y615; Y714
- GAB1 (GRB2 associated binding protein 1): Y627
- JUP (junction plakoglobin): Y550
- MET (MET proto-oncogene, receptor tyrosine kinase): Y1349
- NSF (N-ethylmaleimide sensitive factor, vesicle fusing ATPase): Y83
- PRKCD (protein kinase C delta): Y374
- STAT3 (signal transducer and activator of transcription 3): Y705
